Organism: Homo sapiens
Source: miEAA, NPInter mature

microRNAs (4):
hsa-miR-744-3p, hsa-miR-100-5p, hsa-miR-149-3p, hsa-miR-136-3p

microRNA set: AGPAT3
